# mmu-miR-3475-3p

Organism: Mus musculus
Source: Enrichr library miRTarBase 2017
Set type: experimentally supported targets of a microRNA
Resource: http://mirtarbase.mbc.nctu.edu.tw/

Genes (24):
- Arhgef39 (Rho guanine nucleotide exchange factor 39)
- Btn1a1 (butyrophilin, subfamily 1, member A1)
- Ccdc78 (coiled-coil domain containing 78)
- Chrna1 (cholinergic receptor nicotinic alpha 1 subunit)
- Coa5 (cytochrome C oxidase assembly factor 5)
- Cspg4 (chondroitin sulfate proteoglycan 4)
- Dync1li2 (dynein, cytoplasmic 1 light intermediate chain 2)
- Efr3b (EFR3 homolog B)
- Ggps1 (geranylgeranyl diphosphate synthase 1)
- Golga2 (golgin A2)
- Ikbkg (inhibitor of kappaB kinase gamma)
- Madd (MAP-kinase activating death domain)
- Marchf5 (membrane associated ring-CH-type finger 5)
- Nanog (Nanog homeobox)
- Pacc1 (proton activated chloride channel 1)
- Ppp1r16b (protein phosphatase 1, regulatory subunit 16B)
- Rmnd5a (required for meiotic nuclear division 5 homolog A)
- Rnf150 (ring finger protein 150)
- Sec23ip (Sec23 interacting protein)
- Slc35d2 (solute carrier family 35, member D2)
- Slc4a7 (solute carrier family 4, sodium bicarbonate cotransporter, member 7)
- Svopl (SV2 related protein homolog (rat)-like)
- Xpo7 (exportin 7)
- ZNF3
